# negative regulation of cardiac muscle cell apoptotic process

Organism: Mus musculus
Source: Gene Ontology annotations
Aspect: biological process
Evidence codes: IDA direct assay; IEA electronic annotation; IGI genetic interaction; IMP mutant phenotype; ISO sequence orthology; ISS sequence or structural similarity

Any process that decreases the rate or extent of cardiac cell apoptotic process, a form of programmed cell death induced by external or internal signals that trigger the activity of proteolytic caspases whose actions dismantle a cardiac muscle cell and result in its death.

Genes annotated directly (15):
- Gata4 (GATA binding protein 4): involved in, IGI with RNAcentral:URS000006FDD4_10090 PMID:25590961
- Ppp1r10 (protein phosphatase 1, regulatory subunit 10): involved in, IEA; ISO
- Sfrp2 (secreted frizzled-related protein 2): acts upstream of or within, IDA (negatively regulates cardiac muscle cell apoptotic process) PMID:17251350
- Myocd (myocardin): acts upstream of or within, IMP (negatively regulates cardiac muscle cell apoptotic process) PMID:19850880
- Gpr35 (G protein-coupled receptor 35): involved in, IEA; ISO
- Hand2 (heart and neural crest derivatives expressed 2): involved in, IMP PMID:19008477
- Mdk (midkine): involved in, IMP PMID:17015789; IMP PMID:19060126; ISS; IEA; 1 more
- Pax8 (paired box 8): involved in, IMP PMID:22453009
- Hey2 (hairy/enhancer-of-split related with YRPW motif 2): acts upstream of or within, IMP (negatively regulates cardiac muscle cell apoptotic process) PMID:20382855
- Nupr1 (nuclear protein transcription regulator 1): involved in, ISS; ISO; IEA
- Adrb2 (adrenergic receptor, beta 2): involved in, IMP PMID:11171998
- Pdpk1 (3-phosphoinositide dependent protein kinase 1): involved in, IMP PMID:19429709
- Nkx2-5 (NK2 homeobox 5): involved in, IMP PMID:11889119; IEA; ISO
- Nol3 (nucleolar protein 3 (apoptosis repressor with CARD domain)): involved in, IMP PMID:16505176
- Rgl2 (ral guanine nucleotide dissociation stimulator-like 2): acts upstream of or within, IDA PMID:24069211

Genes annotated directly: involved in, ISO; IEA (9):
- Ambra1 (autophagy/beclin 1 regulator 1)
- Cflar (CASP8 and FADD-like apoptosis regulator)
- Hspa8 (heat shock protein family A (Hsp70) member 8)
- Hspb6 (heat shock protein family B (small) member 6)
- Jak2 (Janus kinase 2)
- Nfe2l2 (nuclear factor, erythroid derived 2, like 2)
- Notch1 (notch 1)
- Sirt4 (sirtuin 4)
- Sirt5 (sirtuin 5)

Genes annotated directly: involved in, ISO (18):
- Acot1 (acyl-CoA thioesterase 1)
- Atg7 (autophagy related 7)
- Atp5if1 (ATP synthase inhibitory factor subunit 1)
- Bcl2 (B cell leukemia/lymphoma 2)
- Gch1 (GTP cyclohydrolase 1)
- Ghrh (growth hormone releasing hormone)
- Hsf1 (heat shock factor 1)
- Ilk (integrin linked kinase)
- Mfn2 (mitofusin 2)
- Mrtfa (myocardin related transcription factor A)
- Npm1 (nucleophosmin 1)
- Nrg1 (neuregulin 1)
- Pcmt1 (protein-L-isoaspartate (D-aspartate) O-methyltransferase 1)
- Qki (quaking, KH domain containing RNA binding)
- Rapgef3 (Rap guanine nucleotide exchange factor (GEF) 3)
- Sirt1 (sirtuin 1)
- Slc25a4 (solute carrier family 25 (mitochondrial carrier, adenine nucleotide translocator), member 4)
- Trip10 (thyroid hormone receptor interactor 10)

Identifier: GO:0010667
Synonyms: down regulation of cardiac muscle cell apoptosis; down-regulation of cardiac muscle cell apoptosis; downregulation of cardiac muscle cell apoptosis
Parent terms: is a negative regulation of striated muscle cell apoptotic process; is a regulation of cardiac muscle cell apoptotic process
Regulates: negatively regulates cardiac muscle cell apoptotic process
